Organism: Candidozyma auris
Source: Gene Ontology annotations
Aspect: cellular component
Evidence codes: IEA electronic annotation

Genes annotated directly (2):
- B9J08_003080: part of, IEA
- B9J08_004495: part of, IEA

GO term: U2-type prespliceosome
A spliceosomal complex that is formed by association of the 5' splice site with the U1 snRNP, while the branch point sequence is recognized by the U2 snRNP. The prespliceosome includes many proteins in addition to those found in the U1 and U2 snRNPs. Commitment to a given pair of 5' and 3' splice sites occurs at the time of prespliceosome formation.
Identifier: GO:0071004
Synonyms: major prespliceosome
Parent terms: is a U2-type spliceosomal complex; is a prespliceosome
